Phenotype: Aplasia of the eccrine sweat glands
Species: Homo sapiens
Database: Human Phenotype Ontology gene annotations
Identifier: HP:0040042
Synonyms: Absent eccrine sweat glands
Parent terms: is a Aplasia/Hypoplasia of the eccrine sweat glands; is a Aplasia of the sweat glands

Genes with this phenotype in their diseases (1):
- IKBKG (inhibitor of nuclear factor kappa B kinase regulatory subunit gamma): ectodermal dysplasia and immunodeficiency 1 (OMIM:300291, 1/1)
